Gene list: CFTR Misfolding and Degradation (Class II Mutations)
Species: Homo sapiens
Database: Enrichr library Elsevier Pathway Collection
Set type: genes taking part in a curated pathway
Resource: http://www.transgene.ru/disease-pathways/

Genes (30):
ATF6 ATXN3 BAG1 CANX CFTR DERL1 DERL2 DNAJA1 DNAJC10 EDEM1 EDEM2 EIF2AK3 EIF2S1 ERN1 ERP29 GOPC HDAC6 HSPA1A HSPA5 HSPA8 HSPBP1 RHOQ RNF5 SELENOS STUB1
STX6 UBE2D1 UBE2J2 VCP XBP1
